Gene list: electron transport chain
Species: Homo sapiens
Database: Harmonizome dataset GO Biological Process Annotations 2023
Description: A process in which a series of electron carriers operate together to transfer electrons from donors to any of several different terminal electron acceptors to generate a transmembrane electrochemical gradient. (Gene Ontology, GO_0022900)
Link: http://amigo.geneontology.org/amigo/term/GO_0022900
Set type: biological process
Association: gene-biological process associations from curated gene annotations
Measurement: association by literature curation

Genes (15):
CYB561, DHRS2, ENOX2, ETFA, ETFB, ETFDH, ETFRF1, NDOR1, NDUFA5, PDIA5, POR, PPARGC1A, SDHA, SDHB, UQCRFS1
